# ZNF514 (zinc finger protein 514)

Organism: Homo sapiens
Source: ChEA3 tissue library, all tissues
Content: genes co-expressed with the factor in samples of this tissue

Co-expressed genes (300):
RP11-536L3.4, CTD-2525I3.8, RP3-509L4.3, RP1-106C24.1, ST13P13, ZNF143, PIKFYVE, PFN1P11, NFX1, GTF2F2P1, RP11-1109M24.7, CACUL1, C8orf44-SGK3, RP11-345I18.4, LAMTOR5P1, DOCK11P1, PAPOLG, SPACA3, AC108059.2, HNRNPA3P4, VWA5A, CD163L1, RP11-10L12.2, RNF157, RP11-163E9.2,
DLEC1, AL513412.1, GCNA, RP11-573M3.3, RP11-428P16.3, EEF1DP4, ZNF559, RP3-369A17.6, RP11-606P2.1, NBPF2P, RP4-665N4.4, RP11-231P20.2, RPL7L1P10, UPP2, IL17A, LRRC4B, ZNF433, TARS3, TRBV30, PRB1, CTD-3030D20.1, WDR75, IL22, AC069063.2, BICC1,
RP11-203L2.3, ADGRG2, ZNF222, PEBP1P2, C6orf62, FJX1, RP11-211A18.2, IL26, RNF183, DDX59, LCN2, RP1L1, USP15, PFKFB4, FERP1, ZNF470, KRT31, GLI1, THAP5P1, SPAG1, CATSPER2P1, GOLGA3, KIAA0825, HMSD, RIF1,
CTD-3066C23.1, RP11-420C9.1, CLDN16, RAB3GAP2, PHLPP1, VPS13C, LEAP2, NEMP1, MRPS5, PTENP1, BBS4, ERICH3, AC063976.7, SAXO6, SBF2, RP11-357G3.2, TRAF6, PMCHL2, TNFSF8, CCDC74A, RP11-111M22.2, PRB2, PGPEP1, PRICKLE3, MAP2K4P1,
XAGE5, AP1B1P1, FTH1P10, N4BP2L2, ENTPD4, RP11-270M14.1, TXLNG, DCDC2C, DDX46, ZNF793, CRLF2, RNFT2, B3GALNT1P1, RHEX, TCF23, PPP5D1P, RP11-446E24.4, ARVCF, TFCP2, IL17F, PJA2, RP11-6L6.2, CSPP1, NDUFA5P11, TLCD4,
RFX1, PFN1P10, ERCC4, ADGRF1, RPP14, RP11-140L24.3, ZNF713, FAM193A, CCDC120, TMEM106B, RAB27A, ZNF33B, ZNF26, ZNF136, LAMP2, TIMM8AP1, FBXW10, CRACR2A, TRAV3, CDS2, RBPMS, DENND2C, PTP4A2P1, NUGGC, MYBL1,
RAG1, FGD5, SSX13P, GTF2IRD1, LYPD5, FBXL13, SLC35E3, AC064836.3, PRORSD1P, ABC7-42404400C24.1, ARID5B, RHBG, ZBTB8A, AC016753.1, MTND4P32, MGAT4C, AL365202.1, SLC16A10, ZNF674, SEC22A, GON4L, TRAPPC2, FNIP1, C9orf40, SNX13,
RP4-701O16.5, NMUR1, AC016712.1, SLC19A4P, GCAT, PCCA, IQGAP2, ZNF140, RPS16P5, RP11-548K12.1, GPM6A, SPRYD4, LCA5L, ZNF83, MPV17L, GK5, TAS2R12P, PLEKHA3P1, MED18, RPS6KA5, SLC25A3, CLN5, IQGAP1, RP3-419C19.3, PROSER3,
DNTT, OVCH2, CA6, RXYLT1, GPR12, CCN4, ADAMTSL3, ASB18, ZNF891, OR10V3P, TCEANC2, ZPBP2, RABL2B, ANKRD20A4P, C5AR2, TRIM56, GRK4, ZNF426, FAM221A, SHPRH, PEX13, CCDC74B, MAP3K13, ZNF385C, HERC2P5,
CCDC57, BACH2, IFT74, PSMD10P2, C2orf92, ZNF789, BIVM, RAG2, SULT6B1, DMTF1, GTSF1L, HERC2P8, ASB3, HRH4, PHIP, RUNDC1, EPM2AIP1, CBLB, CHAF1B, MCF2L2, ITGA4, RARRES2P2, XPNPEP3, ZKSCAN3, OLA1P3,
STAG3L1, TP53INP1, MTND2P12, PDPK2P, CHD1, ARB2A, RP11-567M21.3, UPF3A, C5orf47, GRM6, PKD1L2, BRD8, AC115617.2, DFFB, EEF1AKMT3, SLC36A2, GEMIN8, TMC2, FRMD4A, TRMT10B, AGO3, LINC00431, RP5-961K14.2, TCTN1, TRIM73,
CCN6, OTUD3, ARIH1, LIN28B, ZNF556, PNISR, AP4S1, FGF9, RP11-231C14.6, BTBD7, GUSBP2, VDAC1P5, AP006285.1, AP006285.2, RAET1E, LRCH3, PLCXD1, THAP6, PMS2CL, DPY19L2P1, INTU, DHX40, IGF2BP1, LETM2, WSB1
